# insulin receptor binding

Organism: Danio rerio
Source: Gene Ontology annotations
Aspect: molecular function
Evidence codes: IBA biological aspect of ancestor; IEA electronic annotation

Binding to an insulin receptor.

Genes annotated directly (2):
- grb10b (growth factor receptor bound protein 10b): enables, IBA
- ins (preproinsulin): enables, IBA

Genes annotated directly: enables, IEA (7):
irs1, irs2a, irs2b, irs4b, si:ch211-284e13.4, irs4a, si:ch73-335l21.1

Identifier: GO:0005158
Parent terms: is a signaling receptor binding
